GO term: metencephalon development
Species: Rattus norvegicus
Database: Gene Ontology annotations
Description: The process whose specific outcome is the progression of the metencephalon over time, from its formation to the mature structure.
Identifier: GO:0022037
Parent terms: is a animal gross anatomical part developmental process; part of hindbrain development
Child terms with annotated genes: pons development (17); cerebellum development (164)
Aspect: biological process
Evidence codes: IEA electronic annotation; ISO sequence orthology

Genes annotated directly (4):
- Kat2a (lysine acetyltransferase 2A): acts upstream of or within, ISO
- Otx2 (orthodenticle homeobox 2): acts upstream of or within, ISO
- Wnt1 (Wnt family member 1): acts upstream of or within, ISO
- Otx1 (orthodenticle homeobox 1): acts upstream of or within, ISO | involved in, IEA

Further genes annotated to more specific terms (176):
Coq8b, Rpgrip1l, Kif14, Kcnc1, Aif1, Gas1, Clp1, Ttc21b, Cbs, Pfdn1, Grid2, Gnpat, Crhr2, Abl2, Psen1, Grin3b, Cbln1, Agtr2, Bcl2, Fktn, Mdk, Cntn1, Rfx4, Dll1, Ccdc134,
Hspa5, Ptprs, Map2k1, Gdf10, L1cam, Acvr1c, Lpar1, B4galt2, Hspa8, Pak1, Pdss2, Foxp2, Gpx4, Kndc1, Caps2, Ntm, Atp7a, Lhx5, Gart, Klhl1, Enpp1, Psap, Abl1, Ncoa3, Mtpn,
Skor2, Agtpbp1, Sez6l, Hoxb1, Gli2, Gba1, Ulk1, Ophn1, Ttbk2, Dab1, Grin2b, Arcn1, Gbx2, Grin3a, Ak1, Naglu, Samd4b, Ccn3, Insr, Sstr1, Arhgap32, Esr2, Sema4c, Lhx1, Glud1,
Zbtb18, Cplane1, Smo, Wnt7a, Atrn, Nr2c2, Sdf4, Faim2, mt-Co1, Igf1r, Ak3, Phox2a, Nrxn1, Top2a, Ptbp2, Cdk5r1, Fbxo41, Lmx1b, Ogdh, Sez6, Hap1, Abat, Cacna1a, Pianp, Kcne1,
Gpr161, Whrn, Ncor2, Tuba1a, Gabrb3, Cyp11a1, Gli1, Ccr1, Nfix, Crk, Ckmt1, Myh10, Fcgr2b, Ncoa1, Hnrnpd, Ptn, Fzd4, Atg7, Tp53, Sstr2, Nanos1, Comt, Pax6, Cdkn2a, Atxn2,
Scrib, Ncstn, Cd3e, Sez6l2, Hnrnpk, Herc1, Ptpn11, Neurod1, Uqcrq, Dixdc1, Ezh2, Hoxa1, Rere, mt-Nd4, Amigo2, Slc4a7, Lrp6, Ldb1, Crkl, Scn5a, Atic, Ttll1, Zfp365, Pcnt, Sstr3,
Cntnap2, Foxc1, En1, Trnp1, Serpine2, Neurod2, Cdk5r2, Ppargc1a, Grin1, Cend1, Prkg1, Ckb, Ascl1, Prox1, Ptf1a, Aars1, Lmx1a, Ncoa2, Mecp2, Cdk5, Usp9x, Atf2, Atp2b2, Ncor1, Slc25a46,
Rora
